BNC2 (basonuclin zinc finger protein 2)
Homo sapiens, ChIP-Atlas target genes

Method: ChIP-seq peaks within 1 kb of the transcription start site, averaged over public experiments; at most 1,000 genes are listed

Genes ranked by mean peak score (805):
WDR74, DNAJB4, GSTA4, SIRT4, C12orf57, TTI2, POLDIP3, SAV1, NPAS4, CCDC80, SPAST, PARP2, NCEH1, HIBCH, CSKMT, C11orf98, H2BC5, H1-4, FAM161B, COQ6, TIGD2, HTR5A, POLR2J3, ERCC5, ZC3H10,
PPP6R3, STAC, HEXIM1, LSMEM1, ZNF672, SH3BP4, BSDC1, UBA5, USPL1, HMGB1, SCRIB, QTMAN, KAT6B, CCL26, SSUH2, XKR6, MARCOL, PDCD1LG2, HTR3B, CPLX2, CD68, TNFRSF19, SHB, ITGAV, KIF27,
SVIL, GALM, NOTCH2NLC, MTRNR2L2, KRTAP21-3, YJU2B, NOTCH1, MPND, RASGRP3, CYSLTR2, CHCHD10, P4HB, ZBTB4, RINT1, POLR2A, ZCWPW1, MEPCE, NEBL, KRABD2, DHX30, ZBTB38, ZNF425, ZNF398, H1-2, POPDC2,
FSCN1, SAMD9L, IQSEC3, ZNF706, DIABLO, CSRNP1, RMND1, DCPH1, SSBP1, MICU3, BRD10, PDE4A, FOXK2, DNMT3A, ZNF180, AXL, TBC1D10B, MYL11, TMEM259, IRF9, FAM220A, POLG2, SUCLG1, GPN3, FAM216A,
NDUFC2-KCTD14, NDUFC2, MPC1, FGF1, OR6S1, H4C5, TP53I3, SLX1B, SLX1A, BOLA2B, BOLA2, STAT6, SCAMP3, MRPL38, CCDC174, SECISBP2, SF3B1, BOLA2-SMG1P6, SREBF1, NFKB2, CHST12, PEX39, MAP3K4, HERC5, BOD1L1,
POLR3E, STK40, CD59, FMC1-LUC7L2, FMC1, MTRNR2L8, TLN2, HRH1, FAAP20, ABCB8, MFSD6, EIF2AK3, SYCE2, CRYGC, VAMP5, ANKRD1, NAT10, SNUPN, PRKAG2, ATP6V0E2, FZD1, EIF1, KMT5C, NARS1, SRRT,
MPP4, CUL7, TRAF3IP3, POFUT4, ANK1, NUP205, HNMT, RAB37, NOP53, GPR6, G3BP2, SRSF7, KMT2E, VWA5B2, PARL, MYLIP, MRPS26, LINC01638, PSMF1, DVL2, GPR39, CCZ1B, SNAPC5, FAM234A, H4C12,
AMOTL1, VGLL4, ANKRD17, NUP85, MRM1, B3GALT4, SETD5, TTC39A, LIMCH1, ATG10, STARD4, SEPTIN9, IFT88, SACK1E, HSDL2, TREX1, PPP1R15A, ADRM1, TRMT112, PRDX5, NHEJ1, LMNB1, HSPB8, HPD, CBFA2T2,
CBX1, TSLIG1, RBBP4, PRIM2, YIPF6, TSPAN31, DENND6A, TMEM242, LGMN, ZMPSTE24, NLRX1, SLC35E2B, R3HCC1, NAGK, ZNF44, RGS4, CPA4, RMDN2, VCP, SPATA13, ADK, LYST, CCDC124, VPS37B, RAC1,
SOX15, NDUFAF1, USE1, TACO1, LRRC37A3, NRAS, TM4SF4, LBH, BICD2, SMARCD2, LOC645177, LINC02909, NOTCH2NLA, RNF225, DSTYK, CTCF, SLC2A1, NACA, SH2B2, MRPS33, BMAL1, LEKR1, RNH1, GAL3ST1, EXTL2,
UCKL1, POLD1, CHRNA9, PNPLA8, THOC6, TAF13, RIOK3, HCFC1R1, EDC4, BAG6, EEF1AKMT2, MTF2, ARHGEF1, AKAP8, EPRS1, DYNC2I2, SNF8, KDM4A, ANO3, ZNF786, ERCC1, STK17B, GOLIM4, LOC389831, IL7R,
FBXW9, CREM, BUB1B-PAK6, RIN1, YIPF4, ZNF254, TPST1, USP17L5, USP17L30, USP17L29, USP17L28, USP17L27, USP17L26, USP17L25, USP17L24, KAT5, RC3H1, SLC35D1, SMAD7, RSRP1, POR, CLCF1, SPAG9, CXXC1, TTC38,
PPP5D1P, CALM3, PABPN1, LCN8, FAM162A, MIX23, ASXL2, AP1M1, DNAH8, ZCCHC14, XRCC2, TYW2, NARF, DNAJB1, CEP162, RARA, H2BC4, H2AC6, DZIP3, CIP2A, SLC20A1, PPA2, CASP7, NXF1, KRT8,
CALM2, SLC12A4, RCOR3, MKRN1, SYVN1, SRSF3, POP7, GNG11, ZNF548, RBM47, CCDC15, PSMC4, FAM86B1, TXNL4A, RBFA, NR6A1, ITFG2, BPHL, UBB, MICU2, EML2, SLC35E1, PRAF2, VCF2, CFAP299,
ZNF684, TRIAP1, REP15, BZW2, KLHL21, ARID4A, ZNF253, XYLT1, ZNF512, SBF2, RSPH3, RFC2, PKP4, HDAC4, ZC3H6, HECTD1, DPP9, KRABD5, USP9X, KPTN, H6PD, ALKBH3, ZNRD2, LEPROTL1, IBA57,
HIGD2B, BBS4, BANP, ZNF768, ZCCHC24, SPATA2, RAB5A, FGGY, FAM133B, EFHB, ZNF711, TRMO, SIPA1L1, SATL1, NAB2, TMEM220, PSMD12, PAXBP1, HUS1, DDAH2, CYTH1, CPNE4, CLTA, C3orf62, ZNF708,
TRAF7, TBX6, SLC38A10, NR3C1, KRIT1, IDI1, ERMP1, ANKIB1, YIF1A, TUBB3, MAP2K3, LTBP1, HPCA, BCO2, ZNF441, SEMA5B, RAD23A, MOSMO, DELE1, ASL, SEC24A, HEBP2, H2BC21, H2AC20, CREB5,
UBE2Z, SEH1L, NDUFAB1, TRMT44, SLC35A3, NDUFS7, ELAVL4, C2CD5, AKAP1, ACOX3, ZDHHC12, RTN4, RIMBP2, PTPRR, MCRIP1, ERLEC1, COX20, ASB3, ZNF674, SGSM1, ROR1, PEAK3, H3C15, H3C14, H2AC19,
H2AC18, CDK6, ZSCAN21, THAP1, RPL23, LIPC, CENPA, ZNF621, STMN1, STAT3, POM121C, NAPEPLD, AP5S1, ACOT11, UNC13D, TSTD2, S100A16, NCBP1, MSANTD3, MACROD1, KIF2C, ETFRF1, DNAI7, ACP3, WDR1,
SUGT1, SNX19, NEXN, MDP1, KPNB1, DHPS, CCDC117, TMEM209, SCFD1, SACS, RHOBTB2, KDM7A, CEP83, TYSND1, LIMK1, IL6R, COA6, BEST3, STRA6, SLMAP, KAZN, H4C11, ARK2N, AHI1, ABCA3,
ZNF69, SUMF2, RUNX2, REPIN1, PRKAR1B, NUDT17, MAPRE2, LNX1, H4C8, GTF2H4, DOLPP1, ANKRD46, USP32, TAF9, SFT2D3, RPF1, RAD17, OVCA2, MRPS18B, GPX1, AK6, PRKRIP1, MICU1, ESYT2, EHBP1,
DYRK1B, UBALD2, PAAF1, MTMR4, LUC7L2, CDC50A, NNMT, CEP85L, ZNF770, PPOX, MRPL3, GNB2, EIF1AD, CYB5R4, BANF1, UNC79, SHF, MICAL2, LBR, H4C3, DENND5B, BTBD7, ZNF410, SRCAP, SLC39A14,
RPL36A-HNRNPH2, RPL36A, NUP42, NEK10, NAA38, LOC730183, CYB5D1, CABYR, CABIN1, C1orf174, C18orf32, BTK, ZCCHC4, ZBTB9, RBM6, RANBP2, DCXR, CYREN, CNPY3, CNKSR3, ZRANB2, ZBTB18, RELCH, PIGN, MRC2,
HSF1, DRG2, CYTH2, CHM, TBL3, SOCS3, SLC25A19, LDAH, IMPDH2, FBXL18, EPDR1, DPY19L4, AGO3, RAB11B, MEMO1, MCM7, C3orf86P, ZNF23, ZNF140, FASTKD4, RAB11FIP3, PDSS2, PDCL3, NRG1, TSLIG3C,
CD320, ZNF724, TNIP1, TMEM258, TADA1, SF3B3, RBBP5, MTIF2, HMOX1, HDAC1, FEN1, COG4, CHCT1, ASAH2B, UBFD1, NBPF1, H2BC15, H2AC15, EARS2, ZNF207, SPNS1, POLR1B, FAR2, DONSON, COQ7,
C2orf42, THADA, ST3GAL2, SLC30A6, NMD3, MTHFD2L, SLC33A2, TRA2A, OSCAR, NDUFA3, MPV17, IL6ST, DDX1, ZNF763, ZNF627, TPK1, SMG8, SLC25A6, SF3B6, KBTBD6, FAM228B, CPB1, ZNF561, WBP2, TRA2B,
SUCO, SNX29, PTCD3, POLR1A, NDUFA2, IRF2BP1, IK, HAUS4, CWF19L1, CHD4, CDC37L1, ARHGAP6, UNK, TRIP4, PSMD9, MRPL53, HIRIP3, CSNK1D, TAGLN2, PREPL, NSRP1, GUCA1C, GLYCTK, FNBP4, CRYL1,
CELSR3, CAMKMT, SND1, RPL39, PPIC, PIP5KL1, HSP90AB1, WNT2B, TSPAN12, THUMPD3, SLC25A45, GTF2H2C_2, GTF2H2C, CHMP2A, ZC3H15, WIPF2, VAMP4, SLC24A1, RAB7A, NDRG1, MSH4, MLF2, INTS14, H3C13, H2BC18,
GATA3, CPPED1, CCNL1, BLOC1S6, ZNF34, SRFBP1, PROSER3, MICALL2, HSPB6, CNPY2, CCAR2, ADPGK, ACAD9, ZNF688, ZNF487, ZDHHC4, RANGRF, PPIL3, NREP, NIF3L1, HES1, FIS1, DRAM1, AP5Z1, ZNF460,
USP40, CDIP1, CDC73, UBE4A, NDUFS5, EIF3J, TBC1D19, SLC5A6, PRCP, DDIAS, ATRAID, TMEM181, SUGCT, SNRPE, MPLKIP, LDLR, KLHL20, KIF26A, EIF4ENIF1, AFF4, SYCP2, SCYL3, POLI, NUDCD3, GPSM3,
FAM217B, ZNF829, ZNF568, IFT56, FBXL19, COL7A1, VPS33B, DYNLT4, SPTY2D1, ING1, GBE1, ZBED8L, DIPK1A, COQ5, BTBD19, ZNF428, TES, PAFAH1B1, MOV10, HDAC7, CHMP3, WDR5B, UBQLN4, LAMTOR2, CHD1,
KAT7, ABCA7, SKAP2, PGAP3, ERBB2, CALR3, C19orf44, REV3L, PLD3, C19orf47, ATF3, ASH2L, ZNF713, TOMM40, PIP4K2B, CYB561D1, SLC22A4, OSBPL7, SERTAD2, MRPL27, EME1, ZFP3, CCZ1, BRAP, BNIP1,
ACAD10, TRIM2, SLC35A2, SEM1, CSF1R
